GO term: L-methionine metabolic process
Species: Xenopus laevis
Database: Gene Ontology annotations
Description: The chemical reactions and pathways involving L-methionine (2-amino-4-(methylthio)butanoic acid), a sulfur-containing, essential amino acid found in peptide linkage in proteins.
Identifier: GO:0006555
Synonyms: methionine metabolism
Parent terms: is a sulfur amino acid metabolic process; is a proteinogenic amino acid metabolic process
Child terms with annotated genes: L-methionine cycle (2)
Aspect: biological process
Evidence codes: IEA electronic annotation

Genes annotated directly (3):
- mthfd1.L (methylenetetrahydrofolate dehydrogenase (NADP+ dependent) 1, methenyltetrahydrofolate cyclohydrolase, formyltetrahydrofolate synthetase L homeolog): acts upstream of or within, IEA
- mthfr.L (methylenetetrahydrofolate reductase (NAD(P)H) L homeolog): acts upstream of or within, IEA
- mthfr.S (methylenetetrahydrofolate reductase (NAD(P)H) S homeolog): acts upstream of or within, IEA

Further genes annotated to more specific terms (2):
apip.S, adi1.L
